Organism: Mus musculus
Source: Enrichr library Allen Brain Atlas 10x scRNA 2021
Set type: marker genes of a cell type
Resource: https://portal.brain-map.org/

Up-regulated or higher (12):
- Atf6 (activating transcription factor 6)
- Brd9 (bromodomain containing 9)
- Ccdc12 (coiled-coil domain containing 12)
- Ccl27a (C-C motif chemokine ligand 27A)
- Dzip1 (DAZ interacting protein 1)
- Ephb1 (Eph receptor B1)
- Fancd2 (Fanconi anemia, complementation group D2)
- H2-T22 (histocompatibility 2, T region locus 22)
- Kcna1 (potassium voltage-gated channel, shaker-related subfamily, member 1)
- Rprm (reprimo, TP53 dependent G2 arrest mediator candidate)
- Scg3 (secretogranin III)
- Slc60a1 (solute carrier family 60 member 1)

Down-regulated or lower (16):
Timp2, Pea15a, Pnma8b, Dpp6, Tmem178b, A230006K03Rik, Epha6, Satb2, Srgap3, Robo2, Cacna1b, Chl1, Robo1, Rasgrf1, Grid1, Lingo2

Gene set: Mouse 330 L6 CT CTX
